GO term: negative regulation of defense response to virus by host
Species: Sus scrofa
Database: Gene Ontology annotations
Description: Any host process that results in the inhibition of antiviral immune response mechanisms, thereby facilitating viral replication. The host is defined as the larger of the organisms involved in a symbiotic interaction.
Identifier: GO:0050689
Synonyms: down regulation of antiviral response by host; down-regulation of antiviral response by host; downregulation of antiviral response by host; negative regulation by host of antiviral response; negative regulation of antiviral response by host
Parent terms: is a negative regulation of defense response to virus; is a regulation of defense response to virus by host
Aspect: biological process
Evidence codes: IEA electronic annotation

Genes annotated directly (2):
- MUL1 (mitochondrial E3 ubiquitin protein ligase 1): involved in, IEA
- TARBP2 (TARBP2 subunit of RISC loading complex): involved in, IEA
